microRNA: gga-miR-129-3p
Species: Gallus gallus
Database: miRDB v6.0
Method: targets predicted by MirTarget, scored from 50 to 100; a score above 80 is most likely real

Predicted targets, score 80 to 90 (50):
IL1R2, MAMDC2, GAB3, SPATA2, CLASP1, SLC35B3, SLC35F5, ZBTB44, ZFR2, TNC, SMYD3, RAB31, EOLA1, OXCT1, DRAM2, RAB3C, SEC14L5, RNF149, MCU, GPR137C, NAV3, ZNF385D, RCAN2, NELFA, CIB1,
AGPAT2, VAV2, DHRS3, CALN1, GABRA1, SLC25A37, PREP, SEC24C, MAP2K4, MBNL3, SLC7A11, PPP1R14C, KIAA0930, HOMER2, SH3RF2, KDM1B, DOK2, ZER1, SYT4, CPEB1, HIVEP3, KLF6, SLC22A23, DKK2, BIRC6

Predicted targets, score 90 to 100 (28):
- MINAR1 (membrane integral NOTCH2 associated receptor 1)
- LMLN (leishmanolysin like peptidase)
- FRMD3 (FERM domain containing 3)
- NPTN (neuroplastin)
- PARD3B (par-3 family cell polarity regulator beta)
- TMEM129 (transmembrane protein 129)
- CIR1 (corepressor interacting with RBPJ, 1)
- ANKRD40 (ankyrin repeat domain 40)
- MFN1 (mitofusin 1)
- RHOBTB1 (Rho related BTB domain containing 1)
- SNX16 (sorting nexin 16)
- SEC14L1 (SEC14 like lipid binding 1)
- PLEKHA8 (pleckstrin homology domain containing A8)
- KCTD5 (potassium channel tetramerization domain containing 5)
- ADCY1 (adenylate cyclase 1)
- MEMO1 (mediator of cell motility 1)
- TANC2 (tetratricopeptide repeat, ankyrin repeat and coiled-coil containing 2)
- ARL4A (ADP ribosylation factor like GTPase 4A)
- PPP4R1 (protein phosphatase 4 regulatory subunit 1)
- MTRES1 (mitochondrial transcription rescue factor 1)
- VPS37B (VPS37B subunit of ESCRT-I)
- STK38 (serine/threonine kinase 38)
- NMT1 (N-myristoyltransferase 1)
- FAM117B (family with sequence similarity 117 member B)
- RAP2A (RAP2A, member of RAS oncogene family)
- BZW1 (basic leucine zipper and W2 domains 1)
- DYRK3 (dual specificity tyrosine phosphorylation regulated kinase 3)
- CHN2 (chimerin 2)

Transcript models since retired from RefSeq, score 80 or more (11):
XM_015275777 XM_015278826 XM_015282793 XM_015282794 XM_015288129 XM_015288813 XM_015291424 XM_015292338 XM_015297107 XM_015299060 XM_417306
